canalicular bile acid transport
Mus musculus, Gene Ontology annotations

Enables the transfer of bile acid from one side of a hepatocyte plasma membrane into a bile canaliculus. Bile canaliculi are the thin tubes formed by hepatocyte membranes. Bile acids are any of a group of steroid carboxylic acids occurring in bile, where they are present as the sodium salts of their amides with glycine or taurine.

Identifier: GO:0015722
Parent terms: is a bile acid and bile salt transport; is a secretion
Aspect: biological process
Evidence codes: IBA biological aspect of ancestor; IEA electronic annotation; IMP mutant phenotype; ISO sequence orthology; ISS sequence or structural similarity

Genes annotated directly (6):
- Abcb11 (ATP-binding cassette, sub-family B member 11): involved in, IMP PMID:11172067; IMP PMID:20398791; IMP PMID:22619174; IMP PMID:23764895; 4 more
- Abcc2 (ATP-binding cassette, sub-family C member 2): involved in, ISO
- Abcc3 (ATP-binding cassette, sub-family C member 3): acts upstream of or within, ISO
- Aqp8 (aquaporin 8): involved in, ISO
- Aqp9 (aquaporin 9): involved in, ISO
- Mip (major intrinsic protein of lens fiber): involved in, ISO; IEA
